Organism: Mus musculus
Source: Alliance of Genome Resources curated wild-type expression (part 2 of 2)
Aspect: anatomical structure

Genes expressed here, continued:
- P4ha3: (TS22, RNA in situ) PMID:14681479
- Inpp5a: (TS22, RNA in situ) PMID:14681479
- Slc26a7: (TS22, RNA in situ) PMID:14681479
- Pde9a: (TS22, RNA in situ) PMID:14681479
- Tenm2: (TS22, RNA in situ) PMID:14681479; (TS22, RNA in situ) PMID:17953485
- Rnf149: (TS22, RNA in situ) PMID:14681479
- Csnk1e: (TS22, RNA in situ) PMID:14681479
- Pycr1: (TS22, RNA in situ) PMID:14681479
- Cdh2: (TS22, RNA in situ) PMID:14681479
- Wnt7a: (TS22, RNA in situ) PMID:17953485; (TS22, RNA in situ) PMID:14681479
- Msrb3: (TS23, RNA in situ) PMID:21267068
- Trim9: (TS22, RNA in situ) PMID:14681479; (TS22, RNA in situ) PMID:17953485
- Jun: (TS22, RNA in situ) PMID:14681479
- Pcdhg: (TS22, RNA in situ) PMID:14681479
- Slc22a17: (TS22, RNA in situ) PMID:14681479
- Cox7c: (TS22, RNA in situ) PMID:14681479
- Tenm3: (TS22, RNA in situ) PMID:14681479
- Dusp16: (TS22, RNA in situ) PMID:14681479
- Aco2: (TS22, RNA in situ) PMID:14681479
- Pisd: (TS22, RNA in situ) PMID:14681479
- Cdh8: (TS22, RNA in situ) PMID:14681479; (TS22, RNA in situ) PMID:17953485
- Cnot6: (TS22, RNA in situ) PMID:14681479
- Entpd6: (TS22, RNA in situ) PMID:14681479
- Cdh10: (TS22, RNA in situ) PMID:14681479
- Irx2: (TS22, RNA in situ) PMID:14681479
- Abracl: (TS22, RNA in situ) PMID:14681479
- Pde1a: (TS22, RNA in situ) PMID:14681479
- Phc1: (TS22, RNA in situ) PMID:14681479
- Bub1: (TS22, RNA in situ) PMID:14681479
- Siah1b: (TS22, RNA in situ) PMID:14681479
- Sec11c: (TS22, RNA in situ) PMID:14681479
- Dlx5: (TS22, RNA in situ) PMID:14681479
- Pigv: (TS22, RNA in situ) PMID:14681479
- Abl1: (TS22, RNA in situ) PMID:14681479
- Mthfd1 (methylenetetrahydrofolate dehydrogenase (NADP+ dependent), methenyltetrahydrofolate cyclohydrolase, formyltetrahydrofolate synthase): (TS22, RNA in situ) PMID:14681479
- Setd5: (TS22, RNA in situ) PMID:14681479
- Ptbp2: (TS22, RNA in situ) PMID:14681479
- Dct: (TS22, RNA in situ) PMID:14681479
- Acly: (TS22, RNA in situ) PMID:14681479
- Dnajb9: (TS22, RNA in situ) PMID:14681479
- Prdx2: (TS22, RNA in situ) PMID:14681479
- Dazap1: (TS22, RNA in situ) PMID:14681479
- Erh: (TS22, RNA in situ) PMID:14681479
- Abcf2 (ATP-binding cassette, sub-family F member 2): (TS22, RNA in situ) PMID:14681479
- Bhlhe22: (TS22, RNA in situ) PMID:14681479
- Tab2: (TS22, RNA in situ) PMID:14681479
- Tnrc6a: (TS22, RNA in situ) PMID:14681479
- Lhx3 (LIM homeobox protein 3): (TS22, RNA in situ) PMID:14681479
- Echs1: (TS22, RNA in situ) PMID:14681479
- Ctps2: (TS22, RNA in situ) PMID:14681479
- Abcc4: (TS22, RNA in situ) PMID:14681479
- Maob: (TS22, RNA in situ) PMID:14681479
- Gls: (TS22, RNA in situ) PMID:14681479
- Ganab (alpha glucosidase 2 alpha neutral subunit): (TS22, RNA in situ) PMID:14681479
- Phgdh: (TS22, RNA in situ) PMID:14681479
- Foxd1: (TS22, RNA in situ) PMID:14681479
- Atp8a1: (TS22, RNA in situ) PMID:14681479
- Arhgap11a: (TS22, RNA in situ) PMID:14681479
- Idh2: (TS22, RNA in situ) PMID:14681479
- Mylip: (TS22, RNA in situ) PMID:14681479
- Ttc3: (TS22, RNA in situ) PMID:14681479
- Mtmr3: (TS22, RNA in situ) PMID:14681479
- Kpna2: (TS22, RNA in situ) PMID:14681479
- Esr1: (TS22, RNA in situ) PMID:14681479
- Smpx: (TS22, RNA in situ) PMID:14681479
- Wnt7b: (TS22, RNA in situ) PMID:14681479; (TS22, RNA in situ) PMID:17953485
- Sdhb: (TS22, RNA in situ) PMID:14681479
- Pla2g4e: (TS22, RNA in situ) PMID:14681479
- Gata3: (TS22, RNA in situ) PMID:14681479
- Pla2g5: (TS22, RNA in situ) PMID:14681479
- Pou3f3: (TS22, RNA in situ) PMID:14681479
- Brwd1: (TS22, RNA in situ) PMID:14681479
- Btg3: (TS22, RNA in situ) PMID:14681479
- Dtx1: (TS22, RNA in situ) PMID:14681479; (TS22, RNA in situ) PMID:17953485
- Gcat: (TS22, RNA in situ) PMID:14681479
- Lig1 (ligase I, DNA, ATP-dependent): (TS22, RNA in situ) PMID:14681479
- Foxi1 (forkhead box I1): (TS22, RNA in situ) PMID:14681479
- Fhl1: (TS22, RNA in situ) PMID:14681479
- Plcl2: (TS22, RNA in situ) PMID:14681479
- Gnpat: (TS22, RNA in situ) PMID:14681479
- Hk1: (TS22, RNA in situ) PMID:14681479
- Auts2: (TS22, RNA in situ) PMID:14681479
- Podxl: (TS22, RNA in situ) PMID:14681479
- Hgf: (TS22, RNA in situ) PMID:14681479
- Cdk4: (TS22, RNA in situ) PMID:14681479
- Satb1: (TS22, RNA in situ) PMID:14681479
- Gpd2: (TS22, RNA in situ) PMID:14681479
- Dld: (TS22, RNA in situ) PMID:14681479
- Nr2f2: (TS22, RNA in situ) PMID:14681479
- Maoa: (TS22, RNA in situ) PMID:14681479
- Cntn1: (TS22, RNA in situ) PMID:14681479
- Gstm5: (TS23, RNA in situ) PMID:21267068
- Akr1a1: (TS22, RNA in situ) PMID:14681479
- Cyp3a11 (cytochrome P450, family 3, subfamily a, polypeptide 11): (TS22, RNA in situ) PMID:14681479
- Ddx5: (TS22, RNA in situ) PMID:14681479
- Plpp3: (TS22, RNA in situ) PMID:14681479
- Syt7: (TS22, RNA in situ) PMID:14681479
- Gnpnat1: (TS22, RNA in situ) PMID:14681479
- St8sia1: (TS22, RNA in situ) PMID:14681479
- Acsl6: (TS22, RNA in situ) PMID:14681479
- Bdnf: (TS22, RNA in situ) PMID:14681479; (TS22, RNA in situ) PMID:17953485
- Cyp4f13: (TS22, RNA in situ) PMID:14681479
- Prkcz (protein kinase C, zeta): (TS22, RNA in situ) PMID:14681479
- Ca2: (TS22, RNA in situ) PMID:14681479
- Rrm1: (TS22, RNA in situ) PMID:14681479
- Adcy5: (TS22, RNA in situ) PMID:14681479
- Dnaaf2: (TS23, RNA in situ) PMID:21267068
- Bace2: (TS22, RNA in situ) PMID:14681479
- Isl1: (TS22, RNA in situ) PMID:14681479
- Tcf7l2 (transcription factor 7 like 2, T cell specific, HMG box): (TS22, RNA in situ) PMID:14681479; (TS22, RNA in situ) PMID:17953485
- Six2: (TS22, RNA in situ) PMID:14681479
- Cbfb: (TS22, RNA in situ) PMID:14681479
- Kifc1: (TS22, RNA in situ) PMID:14681479
- Aldh1a2: (TS22, RNA in situ) PMID:14681479
- Tgfbr1: (TS22, RNA in situ) PMID:14681479
- Itga3 (integrin alpha 3): (TS22, RNA in situ) PMID:14681479
- Pvalb: (TS22, RNA in situ) PMID:14681479
- Otx1 (orthodenticle homeobox 1): (TS22, RNA in situ) PMID:17953485; (TS22, RNA in situ) PMID:14681479
- Fgf10: (TS22, RNA in situ) PMID:14681479
- Rfx7: (TS22, RNA in situ) PMID:14681479
- Bmpr1a: (TS22, RNA in situ) PMID:14681479
- Got1 (glutamic-oxaloacetic transaminase 1, soluble): (TS22, RNA in situ) PMID:14681479
- Pigq (phosphatidylinositol glycan anchor biosynthesis, class Q): (TS22, RNA in situ) PMID:14681479
- Dusp10: (TS22, RNA in situ) PMID:14681479
- Ca3: (TS22, RNA in situ) PMID:14681479
- Gucy1a1: (TS22, RNA in situ) PMID:14681479
- Slc25a46: (TS23, RNA in situ) PMID:21267068
- Ext2: (TS22, RNA in situ) PMID:14681479
- Tkt: (TS22, RNA in situ) PMID:14681479
- Jarid2: (TS22, RNA in situ) PMID:14681479
- Ndufb2: (TS22, RNA in situ) PMID:14681479
- Tacr3: (TS22, RNA in situ) PMID:14681479
- Plxna3: (TS22, RNA in situ) PMID:14681479
- Ocln: (TS22, RNA in situ) PMID:14681479
- Agk: (TS22, RNA in situ) PMID:14681479
- Stmn3: (TS22, RNA in situ) PMID:14681479
- Ndufs2: (TS22, RNA in situ) PMID:14681479
- Vdr: (TS22, RNA in situ) PMID:14681479
- Stk25: (TS22, RNA in situ) PMID:14681479
- Cd38: (TS22, RNA in situ) PMID:14681479
- Sv2b: (TS22, RNA in situ) PMID:14681479
- Gas1: (TS22, RNA in situ) PMID:14681479
- Elovl6: (TS22, RNA in situ) PMID:14681479
- Pklr (pyruvate kinase liver and red blood cell): (TS22, RNA in situ) PMID:14681479
- Calm2 (calmodulin 2): (TS22, RNA in situ) PMID:14681479
- Ca12: (TS22, RNA in situ) PMID:14681479
- Prmt2: (TS22, RNA in situ) PMID:14681479
- Trpm2: (TS22, RNA in situ) PMID:14681479
- Ets2: (TS22, RNA in situ) PMID:14681479
- Pgam2 (phosphoglycerate mutase 2): (TS22, RNA in situ) PMID:14681479
- Pcyt1b: (TS22, RNA in situ) PMID:14681479
- Pgrmc1: (TS22, RNA in situ) PMID:14681479
- Sod1: (TS22, RNA in situ) PMID:14681479
- Ldha: (TS22, RNA in situ) PMID:14681479
- Pak4: (TS22, RNA in situ) PMID:14681479
- Tenm1: (TS22, RNA in situ) PMID:14681479
- Irx3 (Iroquois related homeobox 3): (TS22, RNA in situ) PMID:14681479
- Txnip: (TS22, RNA in situ) PMID:14681479
- Cdh11: (TS22, RNA in situ) PMID:14681479
- Pmel: (TS22, RNA in situ) PMID:14681479
- Gcnt1: (TS22, RNA in situ) PMID:14681479
- Myb: (TS22, RNA in situ) PMID:14681479
- Gabrb2: (TS22, RNA in situ) PMID:17953485; (TS22, RNA in situ) PMID:14681479
- Mafb (MAF bZIP transcription factor B): (TS22, RNA in situ) PMID:14681479
- Fth1: (TS22, RNA in situ) PMID:14681479
- Lta4h: (TS22, RNA in situ) PMID:14681479
- Amd2: (TS22, RNA in situ) PMID:14681479
- Pde8b: (TS22, RNA in situ) PMID:14681479
- Elk3: (TS22, RNA in situ) PMID:14681479
- Cyp7b1: (TS22, RNA in situ) PMID:14681479
- Atp6v1a (ATPase, H+ transporting, lysosomal V1 subunit A): (TS22, RNA in situ) PMID:14681479
- Pla2g7: (TS22, RNA in situ) PMID:14681479
- Elovl5 (ELOVL fatty acid elongase 5): (TS22, RNA in situ) PMID:14681479
- Nt5m: (TS22, RNA in situ) PMID:14681479
- Dpysl4: (TS22, RNA in situ) PMID:14681479
- Acaa2: (TS22, RNA in situ) PMID:14681479
- Galnt17: (TS22, RNA in situ) PMID:14681479
- Fgf3: (TS22, RNA in situ) PMID:14681479
- Tars3: (TS22, RNA in situ) PMID:14681479
- Mthfr: (TS22, RNA in situ) PMID:14681479
- Tcf7: (TS22, RNA in situ) PMID:14681479
- Itpa: (TS22, RNA in situ) PMID:14681479
- Ddx3x: (TS22, RNA in situ) PMID:14681479
- Man1a: (TS22, RNA in situ) PMID:14681479
- Sox11: (TS22, RNA in situ) PMID:14681479
- Uchl1: (TS22, RNA in situ) PMID:14681479
- Nfe2l2: (TS22, RNA in situ) PMID:14681479
- Actc1 (actin, alpha, cardiac muscle 1): (TS22, RNA in situ) PMID:14681479
- Vim: (TS22, RNA in situ) PMID:14681479
- Map4k3: (TS22, RNA in situ) PMID:14681479
- Ndufs4: (TS22, RNA in situ) PMID:14681479
- Ndufab1 (NADH:ubiquinone oxidoreductase subunit AB1): (TS22, RNA in situ) PMID:14681479
- Irx1: (TS22, RNA in situ) PMID:14681479
- Cnot1: (TS22, RNA in situ) PMID:14681479
- Atp6v0c: (TS22, RNA in situ) PMID:14681479
- Tle5: (TS22, RNA in situ) PMID:14681479
- Gsc: (TS22, RNA in situ) PMID:14681479
- Tmem131l: (TS22, RNA in situ) PMID:14681479; (TS22, RNA in situ) PMID:17953485
- Ube3b: (TS22, RNA in situ) PMID:14681479
- P4hb: (TS22, RNA in situ) PMID:14681479
- Ntf3: (TS22, RNA in situ) PMID:14681479
- Srpk1: (TS22, RNA in situ) PMID:14681479
- Mcm7: (TS22, RNA in situ) PMID:14681479
- Nr2f6: (TS22, RNA in situ) PMID:14681479
- Cdca7: (TS22, RNA in situ) PMID:14681479
- Pla2g15: (TS22, RNA in situ) PMID:14681479
- Acot2: (TS22, RNA in situ) PMID:14681479
- Cdh5: (TS22, RNA in situ) PMID:14681479
- Eva1c: (TS22, RNA in situ) PMID:14681479
- Il10rb: (TS22, RNA in situ) PMID:14681479
- Fasn: (TS22, RNA in situ) PMID:14681479
- Eno1: (TS22, RNA in situ) PMID:14681479
- Pou3f1: (TS22, RNA in situ) PMID:14681479
- Adcy9: (TS22, RNA in situ) PMID:14681479
- Lamc1: (TS22, RNA in situ) PMID:14681479
- Psat1: (TS22, RNA in situ) PMID:14681479
- Wnk1: (TS22, RNA in situ) PMID:14681479
- Clock: (TS22, RNA in situ) PMID:14681479
- Mapk3: (TS22, RNA in situ) PMID:14681479
- Npepps: (TS22, RNA in situ) PMID:14681479
- Spag5: (TS22, RNA in situ) PMID:14681479
- Gmpr2: (TS22, RNA in situ) PMID:14681479
- Hs6st1 (heparan sulfate 6-O-sulfotransferase 1): (TS22, RNA in situ) PMID:14681479
- Abcc5: (TS22, RNA in situ) PMID:14681479
- Mapk6: (TS22, RNA in situ) PMID:14681479
- C1galt1: (TS22, RNA in situ) PMID:14681479
- Nme7: (TS22, RNA in situ) PMID:14681479
- Cdkn1a: (TS22, RNA in situ) PMID:14681479
- Ccnl2: (TS22, RNA in situ) PMID:14681479
- Idh1: (TS22, RNA in situ) PMID:14681479
- Got2: (TS22, RNA in situ) PMID:14681479
- Cer1: (TS22, RNA in situ) PMID:17953485; (TS22, RNA in situ) PMID:14681479
- Zfp503: (TS22, RNA in situ) PMID:14681479
- Tcf12: (TS22, RNA in situ) PMID:14681479
- Btf3l4: (TS22, RNA in situ) PMID:14681479
- Cnih1: (TS22, RNA in situ) PMID:14681479
- App: (TS22, RNA in situ) PMID:14681479
- Pgm2l1: (TS22, RNA in situ) PMID:14681479
- Drd1 (dopamine receptor D1): (TS22, RNA in situ) PMID:14681479
- Dcn: (TS22, RNA in situ) PMID:14681479
- Ctnna2 (catenin alpha 2): (TS22, RNA in situ) PMID:14681479
- Ldb3: (TS22, RNA in situ) PMID:14681479
- Macroh2a1: (TS22, RNA in situ) PMID:14681479
- Ptgs1: (TS22, RNA in situ) PMID:14681479
- Atp5pd (ATP synthase peripheral stalk subunit d): (TS22, RNA in situ) PMID:14681479
- Gmppb: (TS22, RNA in situ) PMID:14681479
- Entpd3: (TS22, RNA in situ) PMID:14681479
- Ets1: (TS22, RNA in situ) PMID:14681479
- Pde10a: (TS22, RNA in situ) PMID:14681479
- Ogt: (TS22, RNA in situ) PMID:14681479
- Fubp3: (TS22, RNA in situ) PMID:14681479
- Pdgfra: (TS22, RNA in situ) PMID:14681479
- Gpx1: (TS22, RNA in situ) PMID:14681479
- Cox6c: (TS22, RNA in situ) PMID:14681479
- Calcb: (TS22, RNA in situ) PMID:14681479
- Slc26a2: (TS22, RNA in situ) PMID:14681479
- Galnt1: (TS22, RNA in situ) PMID:14681479
- Sema5a (sema domain, seven thrombospondin repeats (type 1 and type 1-like), transmembrane domain (TM) and short cytoplasmic domain, (semaphorin) 5A): (TS22, RNA in situ) PMID:14681479
- Gart: (TS22, RNA in situ) PMID:14681479
- Fkbp3: (TS22, RNA in situ) PMID:14681479
- Cryzl1: (TS22, RNA in situ) PMID:14681479
- Ccna2: (TS22, RNA in situ) PMID:14681479
- Idh3b: (TS22, RNA in situ) PMID:14681479
- Cpt2: (TS22, RNA in situ) PMID:14681479
- Grin1: (TS22, RNA in situ) PMID:14681479; (TS22, RNA in situ) PMID:17953485
- Snai1: (TS22, RNA in situ) PMID:14681479
- Lef1 (lymphoid enhancer binding factor 1): (TS22, RNA in situ) PMID:14681479
- Cndp1: (TS22, RNA in situ) PMID:14681479
- Adarb2: (TS22, RNA in situ) PMID:14681479
- Plod1: (TS22, RNA in situ) PMID:14681479
- Cad: (TS22, RNA in situ) PMID:14681479
- Hipk2: (TS22, RNA in situ) PMID:14681479
- Ube2g2: (TS22, RNA in situ) PMID:14681479
- Pde4b: (TS22, RNA in situ) PMID:14681479
- Sptlc2: (TS22, RNA in situ) PMID:14681479
- Runx2 (runt related transcription factor 2): (TS22, RNA in situ) PMID:14681479
- Cyp26b1: (TS22, RNA in situ) PMID:14681479
- Etv6: (TS22, RNA in situ) PMID:14681479
- Idh3a: (TS22, RNA in situ) PMID:14681479
- Soat1: (TS22, RNA in situ) PMID:14681479
- Chd2: (TS22, RNA in situ) PMID:14681479
- Eps8l3: (TS22, RNA in situ) PMID:14681479
- Acss2: (TS22, RNA in situ) PMID:14681479
- Chst2 (carbohydrate sulfotransferase 2): (TS22, RNA in situ) PMID:14681479
- Ntm (neurotrimin): (TS22, RNA in situ) PMID:14681479
- Ehmt2: (TS22, RNA in situ) PMID:14681479
- Ywhah (tyrosine 3-monooxygenase/tryptophan 5-monooxygenase activation protein, eta polypeptide): (TS22, RNA in situ) PMID:14681479
- Cpt1a: (TS22, RNA in situ) PMID:14681479
- Lox (lysyl oxidase): (TS22, RNA in situ) PMID:14681479
- Psap: (TS22, RNA in situ) PMID:14681479
- Nr4a2: (TS22, RNA in situ) PMID:14681479
- Slc19a1: (TS22, RNA in situ) PMID:14681479
- Septin5: (TS22, RNA in situ) PMID:14681479
- Kdm1b: (TS22, RNA in situ) PMID:14681479
- Acot1: (TS22, RNA in situ) PMID:14681479
- Aadac: (TS22, RNA in situ) PMID:14681479
- Serpinf1: (TS22, RNA in situ) PMID:14681479
- Syncrip: (TS22, RNA in situ) PMID:14681479
- Aire (autoimmune regulator): (TS22, RNA in situ) PMID:14681479
- Svop: (TS22, RNA in situ) PMID:14681479
- Nrip1: (TS22, RNA in situ) PMID:14681479
- Sat1: (TS22, RNA in situ) PMID:14681479
- Tpi1: (TS22, RNA in situ) PMID:14681479
- Comt: (TS22, RNA in situ) PMID:14681479
- Zbtb20: (TS22, RNA in situ) PMID:17953485; (TS22, RNA in situ) PMID:14681479
- Igf1: (TS22, RNA in situ) PMID:14681479
- Slc9a1: (TS22, RNA in situ) PMID:14681479
- St6galnac4: (TS22, RNA in situ) PMID:14681479
- Sox2: (TS22, RNA in situ) PMID:14681479
- Lss: (TS22, RNA in situ) PMID:14681479
- Hnf1b: (TS22, RNA in situ) PMID:14681479
- Sgk3: (TS22, RNA in situ) PMID:14681479
- Tmem50b: (TS22, RNA in situ) PMID:14681479
- Urod: (TS22, RNA in situ) PMID:14681479
- Grhl2 (grainyhead like transcription factor 2): (TS22, RNA in situ) PMID:14681479
- Slc25a3: (TS22, RNA in situ) PMID:14681479
- Gas5: (TS22, RNA in situ) PMID:14681479
- Tubb4a (tubulin, beta 4A class IVA): (TS22, RNA in situ) PMID:14681479
- Melk: (TS22, RNA in situ) PMID:14681479
- Kif5b: (TS22, RNA in situ) PMID:14681479
- Fgf8: (TS22, RNA in situ) PMID:14681479
- Prc1: (TS22, RNA in situ) PMID:14681479
- Mccc1: (TS22, RNA in situ) PMID:14681479
- Hadha: (TS22, RNA in situ) PMID:14681479
- Aurkaip1: (TS22, RNA in situ) PMID:14681479
- Avp: (TS22, RNA in situ) PMID:17953485; (TS22, RNA in situ) PMID:14681479
- Dkk4: (TS22, RNA in situ) PMID:14681479
- Rnf128: (TS22, RNA in situ) PMID:14681479
- Tbx18: (TS23, RNA in situ) PMID:21267068
- Sem1 (SEM1, 26S proteasome complex subunit): (TS22, RNA in situ) PMID:14681479
- Esco2 (establishment of sister chromatid cohesion N-acetyltransferase 2): (TS22, RNA in situ) PMID:14681479
- Pde6d: (TS22, RNA in situ) PMID:14681479
- Hprt1: (TS22, RNA in situ) PMID:14681479
- Papola: (TS22, RNA in situ) PMID:14681479
- Usp16: (TS22, RNA in situ) PMID:14681479
- Galnt18: (TS22, RNA in situ) PMID:14681479
- Hagh: (TS22, RNA in situ) PMID:14681479
- Ryk: (TS22, RNA in situ) PMID:14681479
- Ext1: (TS22, RNA in situ) PMID:14681479
- Hspb8: (TS22, RNA in situ) PMID:14681479
- Prkag2: (TS22, RNA in situ) PMID:14681479
- Acox1: (TS22, RNA in situ) PMID:14681479
- Atp2b3: (TS22, RNA in situ) PMID:14681479
- Ache: (TS22, RNA in situ) PMID:14681479
- Reln: (TS22, RNA in situ) PMID:14681479
- Enc1: (TS22, RNA in situ) PMID:14681479
- Meis2: (TS22, RNA in situ) PMID:14681479
- Nme1: (TS22, RNA in situ) PMID:14681479
- Haus6: (TS22, RNA in situ) PMID:14681479
- Abcd3: (TS22, RNA in situ) PMID:14681479
- Spr: (TS22, RNA in situ) PMID:14681479
- AI593442: (TS22, RNA in situ) PMID:14681479
- Mthfd1l: (TS22, RNA in situ) PMID:14681479
- Aldh7a1: (TS22, RNA in situ) PMID:14681479
- Dpm1: (TS22, RNA in situ) PMID:14681479
- Mmp15: (TS22, RNA in situ) PMID:14681479
- Ndn: (TS22, RNA in situ) PMID:14681479
- Tcf4: (TS22, RNA in situ) PMID:14681479
- Dicer1 (dicer 1, ribonuclease type III): (TS22, RNA in situ) PMID:14681479
- Ebf1: (TS22, RNA in situ) PMID:14681479
- Slc39a3: (TS22, RNA in situ) PMID:14681479
- Crls1 (cardiolipin synthase 1): (TS22, RNA in situ) PMID:14681479
- Pde4dip: (TS22, RNA in situ) PMID:14681479
- Bche: (TS22, RNA in situ) PMID:14681479
- Csl: (TS22, RNA in situ) PMID:14681479
- Otx2: (TS22, RNA in situ) PMID:14681479
- Pld1: (TS22, RNA in situ) PMID:14681479
- Smarca4 (SWI/SNF related, matrix associated, actin dependent regulator of chromatin, subfamily a, member 4): (TS22, RNA in situ) PMID:14681479
- Cnr1 (cannabinoid receptor 1): (TS22, RNA in situ) PMID:14681479
- Hmgcs1 (3-hydroxy-3-methylglutaryl-Coenzyme A synthase 1): (TS22, RNA in situ) PMID:14681479
- Dlst: (TS22, RNA in situ) PMID:14681479
- Aff4: (TS22, RNA in situ) PMID:14681479
- Paxbp1: (TS22, RNA in situ) PMID:14681479
- Slit2 (slit guidance ligand 2): (TS22, RNA in situ) PMID:14681479
- Acsl3: (TS22, RNA in situ) PMID:14681479
- Pde4d: (TS22, RNA in situ) PMID:14681479
- Trhr (thyrotropin releasing hormone receptor): (TS22, RNA in situ) PMID:14681479
- Bnip3l: (TS22, RNA in situ) PMID:14681479
- Tnni3: (TS22, RNA in situ) PMID:14681479
- Kremen1: (TS22, RNA in situ) PMID:14681479
- Pck2: (TS22, RNA in situ) PMID:14681479
- Lpl: (TS22, RNA in situ) PMID:14681479
- Dars1: (TS22, RNA in situ) PMID:14681479
- Cyp2j6: (TS22, RNA in situ) PMID:14681479
- Plxnb1 (plexin B1): (TS22, RNA in situ) PMID:14681479
- Top2a: (TS22, RNA in situ) PMID:14681479
- Fgfr2: (TS22, RNA in situ) PMID:14681479
- Tgm2: (TS22, RNA in situ) PMID:14681479
- Gpi1: (TS22, RNA in situ) PMID:14681479
- Ano1: (TS22, RNA in situ) PMID:14681479
- Lalba: (TS22, RNA in situ) PMID:14681479
- Fzd7: (TS22, RNA in situ) PMID:14681479
- Snw1: (TS22, RNA in situ) PMID:14681479
- Ide: (TS22, RNA in situ) PMID:14681479
- Pla2g4a: (TS22, RNA in situ) PMID:14681479
- Tbr1: (TS22, RNA in situ) PMID:14681479
- Csrp1: (TS22, RNA in situ) PMID:14681479
- Dlx6: (TS22, RNA in situ) PMID:14681479
- Os9: (TS22, RNA in situ) PMID:14681479
- Gucy2f: (TS22, RNA in situ) PMID:14681479
- Zfp423: (TS22, RNA in situ) PMID:14681479; (TS22, RNA in situ) PMID:17953485
- Atp2b1: (TS22, RNA in situ) PMID:14681479
- Mif: (TS22, RNA in situ) PMID:14681479
- Coxfa4 (cytochrome c oxidase associated subunit FA4): (TS22, RNA in situ) PMID:14681479
- Cars1: (TS22, RNA in situ) PMID:14681479
- Gdi2: (TS22, RNA in situ) PMID:14681479
- Hmox2: (TS22, RNA in situ) PMID:14681479
- Ptges: (TS22, RNA in situ) PMID:14681479
- Kif15: (TS22, RNA in situ) PMID:14681479
- Arfgap1: (TS23, RNA in situ) PMID:21267068
- Acss1: (TS22, RNA in situ) PMID:14681479
- Negr1: (TS22, RNA in situ) PMID:14681479
- Map3k14: (TS22, RNA in situ) PMID:14681479
- Pla2g12a: (TS22, RNA in situ) PMID:14681479
- Gpx8: (TS22, RNA in situ) PMID:14681479
- Pola2: (TS22, RNA in situ) PMID:14681479
- Bdh2: (TS22, RNA in situ) PMID:14681479
- Prkca: (TS22, RNA in situ) PMID:14681479
- Hgd: (TS22, RNA in situ) PMID:14681479
- Wnt4: (TS22, RNA in situ) PMID:14681479
- Gm20186: (TS22, RNA in situ) PMID:14681479
- Uqcrh: (TS22, RNA in situ) PMID:14681479
- Hsd11b2: (TS22, RNA in situ) PMID:14681479
- Ube2k (ubiquitin-conjugating enzyme E2K): (TS22, RNA in situ) PMID:14681479
- Hes3: (TS22, RNA in situ) PMID:14681479
- Pde4a: (TS22, RNA in situ) PMID:14681479
- Mdh2: (TS22, RNA in situ) PMID:14681479
- Tmem176b: (TS22, RNA in situ) PMID:14681479
- Shroom1: (TS22, RNA in situ) PMID:14681479
- Pak1: (TS22, RNA in situ) PMID:14681479
- Tff1: (TS22, RNA in situ) PMID:14681479
- Nfia: (TS22, RNA in situ) PMID:14681479
- Pik3r3: (TS22, RNA in situ) PMID:14681479
- Pds5a (PDS5 cohesin associated factor A): (TS22, RNA in situ) PMID:14681479
- Gpld1 (glycosylphosphatidylinositol specific phospholipase D1): (TS22, RNA in situ) PMID:14681479
- Memo1: (TS22, RNA in situ) PMID:14681479
- B3gnt7: (TS22, RNA in situ) PMID:14681479
- Wrnip1: (TS23, RNA in situ) PMID:21267068
- Syt13: (TS22, RNA in situ) PMID:14681479
- Tle1: (TS22, RNA in situ) PMID:14681479
- Gadd45g: (TS22, RNA in situ) PMID:14681479
- Gpam: (TS22, RNA in situ) PMID:14681479
- Acsl1: (TS22, RNA in situ) PMID:14681479
- Me2: (TS22, RNA in situ) PMID:14681479
- Chaf1b: (TS22, RNA in situ) PMID:14681479
- Bmi1: (TS22, RNA in situ) PMID:14681479
- Csnk2a2: (TS22, RNA in situ) PMID:14681479
- Notch3: (TS22, RNA in situ) PMID:14681479
- Kcne1: (TS22, RNA in situ) PMID:14681479
- Rara: (TS22, RNA in situ) PMID:14681479
- Psmc3: (TS22, RNA in situ) PMID:14681479
- Ror1: (TS22, RNA in situ) PMID:14681479
- Hoxa2: (TS22, RNA in situ) PMID:14681479
- Cask (calcium/calmodulin dependent serine protein kinase): (TS22, RNA in situ) PMID:14681479
- Trp53bp2: (TS22, RNA in situ) PMID:14681479
- Calm1: (TS22, RNA in situ) PMID:14681479

Further genes annotated to more specific terms (272):
Wscd2, Vegfd, Ier2, Arhgap12, Myh14, Dusp6, Kcna10, Bub3, Gnai3, Mir194-2, Mycn, Dnah5, Cldn22, Cep83, Dab2, Cacna1d, Col2a1, Kif3a, Sox10, Lmod3, Espnl, Hey1, Ascl1, Hspa1a, Prr15,
Firre, Dlx1, Casz1, Tectb, Shh, Rubie, Itga2, Srrm3, Srrm4, Syp, Elmod1, Ca8, Kirrel3, Myo6, Eya1, Neurog1, Fgfr1, Mir376b, Slc26a4, Mapt, Odf2, Sptbn5, Krt18, Otog, Acvr2a,
Atoh1, Calb1, Prxl2a, Smoc1, Itgb4, Kcnq4, Otogl, Oc90, Rasl11b, Clrn1, Itga6, Htra1, Chrna1, Cxadr, Itih5, Shank1, Slc39a8, Spta1, Sall3, Vav3, Taar5, Sulf2, Parp6, Gria1, Gpsm2,
Slitrk6, Fut4, Pou4f3, Frem2, Map1lc3a, Sorcs2, Aqp9, Tbx3, Pax2, Rbm24, Ripor2, Otop1, Ccnd1, Becn1, Crabp2, Fbxo25, Atg5, Map1lc3b, Rdx, Hes5, Strc, Sall1, Esrrb, Otof, Panx3,
Spp1, Il33, Tnfrsf21, Mir183, Tubb3, Ctbp2, Cldn24, Dpp4, Fat3, Gata3un, Mmp17, Cdkn1b, Whrn, Jag1, Slco1c1, Snx22, Sema4g, Sobp, Nhlh1, Pten, Cachd1, Bcl2l1, Xirp2, Malat1, Alk,
Notch1, Ivns1abp, Eya2, Atg4b, Dio2, Ush1g, Ntn1, Sqstm1, Mef2d, Usp8, Aif1, Heyl, Lfng, Esrra, Ccdc50, Pgf, Fras1, Npr3, Aqp1, Spint2, Tmc1, Boc, Erc2, Plxna1, Btd,
Mir224, Rest, Nr3c1, Myo7a, Tex15, Itgb1, Gpc1, Pecam1, Six1, Acvr2b, Adamts19, Dhx9, St14, Adamtsl5, Lhfpl5, Adad1, Barhl1, Grxcr2, Tmod1, Mir15a, Tgfa, Pxn, Tpd52, Prps1, Mycl,
Ca11, Vsnl1, Aqp7, Dcps, Slc17a8, Sparcl1, BC006965, Clic5, Rab3a, Tecta, Mir182, Id1, Scg3, Tnfaip2, Serpinb6a, Prox1, Mir140, Lmod1, Mir96, Hmga2, Olig3, Kctd12, Plxna4, Zmat4, Cdkn2d,
Lrig2, Ephb2, Notum, Fgf7, Gab1, Myo15a, Bglap, Sptan1, Mir6715, Bmp2, Hmx3, Foxf2, Nox3, Kncn, Mir429, Chgb, Tgfb2, Thbs1, Pcdh15, Pcsk5, Edn1, Nefm, Grxcr1, Actl6b, Has3,
Tjp1, Emx2, Tjp2, S100a1, Vegfa, Igsf9, Tmem132c, Mir194-1, Cthrc1, Myo9a, Olig1, Aqp2, Mirc35hg, Alcam, Pcdh20, Ptprq, Tnc, Slc44a2, Lin28a, Adgra3, Dixdc1, Dner, Apod, Tmprss3, Crym,
Cnmd, Itga8, Lama5, Snap25, Otol1, Glmp, Lrp2, Tmem255b, Zbtb11, Smad5, Msi1, Sulf1, Hmx2, Egr1, Ocm, Shroom2, Tmc2, Fgf16, Bmpr1b, Aqp3, Itgav, Anxa4

Structure: inner ear labyrinth
Identifier: EMAPA:17815
Parent terms: part of inner ear
Child terms with annotated genes: labyrinth mesenchyme (1); labyrinth epithelium (6); vestibular epithelium (19); bony labyrinth (78); membranous labyrinth (309)
